GO term: plasma membrane bounded cell projection
Species: Xenopus tropicalis
Database: Gene Ontology annotations
Description: A prolongation or process extending from a cell and that is bounded by plasma membrane, e.g. a cilium, lamellipodium, or axon.
Identifier: GO:0120025
Parent terms: is a cell projection
Child terms with annotated genes: ruffle (53); uropod (3); cilium (419); lamellipodium (72); pseudopodium (2); cell projection membrane (115); bleb (3); muscle cell projection (1); neuron projection (611); glial cell projection (1); actin-based cell projection (94)
Aspect: cellular component
Further genes annotated only to more specific terms: 1074
Evidence codes: IEA electronic annotation

Genes annotated directly: located in, IEA (37):
- dpysl2 (dihydropyrimidinase like 2)
- pqbp1 (polyglutamine binding protein 1)
- ppp1r9b (protein phosphatase 1 regulatory subunit 9B)
- iqgap2 (IQ motif containing GTPase activating protein 2)
- dll4 (delta-like 4)
- dmd.3 (LOC105946662)
- LOC101734627 (phosphatidylinositol polyphosphate 5-phosphatase type IV-like)
- LOC116409534 (phosphatidylinositol polyphosphate 5-phosphatase type IV-like)
- smo (smoothened, frizzled class receptor)
- dysf (dysferlin)
- pten (phosphatase and tensin homolog)
- iqgap3 (IQ motif containing GTPase activating protein 3)
- drd1 (dopamine receptor D1)
- ush1g (Usher syndrome 1G (autosomal recessive))
- drd1c (D(1C) dopamine receptor)
- utrn (utrophin)
- anks4b (ankyrin repeat and sterile alpha motif domain containing 4B)
- iqgap1 (IQ motif containing GTPase activating protein 1)
- inpp5e (inositol polyphosphate-5-phosphatase E)
- LOC101734556 (phosphatidylinositol polyphosphate 5-phosphatase type IV-like)
- eps8l2 (EPS8-like 2)
- spef1 (sperm flagellar 1)
- pdzd7 (PDZ domain containing 7)
- prkaa1 (protein kinase, AMP-activated, alpha 1 catalytic subunit)
- ppp1r9a (protein phosphatase 1 regulatory subunit 9A)
- ctnna1 (catenin alpha 1)
- ift46 (intraflagellar transport 46)
- crb2 (crumbs 2, cell polarity complex component)
- drd5 (dopamine receptor D5)
- plxnd1 (plexin D1)
- apc2 (adenomatosis polyposis coli 2)
- ppp1r9al (protein phosphatase 1 regulatory subunit 9A like)
- inpp5j (inositol polyphosphate-5-phosphatase J)
- prkaa2 (protein kinase, AMP-activated, alpha 2 catalytic subunit)
- vamp7 (vesicle associated membrane protein 7)
- stx3 (syntaxin 3)
- apc (adenomatous polyposis coli)
